Organism: Homo sapiens
Source: Enrichr library GTEx Tissues V8 2023
Set type: genes expressed above or below average in a tissue or tissue sample
Resource: https://gtexportal.org/home/

Up-regulated or higher (100):
ADGRB2 CNTNAP5 RPH3A NELL1 FAM163B OLFM1 GPR26 ITPKA RIMS4 ENC1 KCTD16 NRGN SLC17A7 RASGRF2 BHLHA9 SLC6A17 DPF1 CHRNB2 CBLN2 PTPRT FRMPD4 HS6ST3 COL26A1 HECW1 RTP1
STX1A KCNS2 C2CD4C PACSIN1 NLK CHD5 MPPED1 CAMK1G NEFL FBXO41 GRIN2B CCK CACNG3 PI4KA KCNS1 CABP1 CREG2 LINGO1 MAST3 TMEM132D OPRD1 BRINP2 C11orf87 SPRN ADCY1
OR14I1 ANKRD24 CUX2 RAB6B LRRC4 RIMKLA SHC3 LMO4 LRFN5 GRIN2A MCHR1 PRKAR1B KCNV1 MGAT5B MCHR2 PDXP KCNH3 DAGLA GABBR2 PHF24 KCNH1 KCNH5 AGBL4 LRRTM4 GNG3
LRFN2 ATRNL1 RGS4 KIAA1549L SYN1 ADGRA1 NCALD RAB3A CAMK2A TESPA1 SYT13 HTR3B HTR1A RIMS3 KIF3C CAMK2N1 ATCAY DLGAP2 LCN15 FREM3 HAPLN4 KCNB2 SVOP R3HDM1 MAP1A

Set: Brain - Cortex Male 30-39
